familial nephrotic syndrome
Xenopus tropicalis, Alliance of Genome Resources disease annotations

A nephrotic syndrome that has material basis in genetic mutations.

Identifier: DOID:2590
Synonyms: CNF; congenital nephrosis; congenital nephrotic syndrome; genetic nephrotic syndrome; hereditary nephrotic syndrome; hereditary nephrotic syndromes
Parent terms: is a monogenic disease; is a nephrotic syndrome
Child terms with annotated genes: nephrotic syndrome type 26 (1); nephrotic syndrome type 24 (1); nephrotic syndrome type 20 (3); RENI syndrome (1); nephrotic syndrome type 15 (1); nephrotic syndrome type 16 (1); nephrotic syndrome type 2 (6); nephrotic syndrome type 13 (1); nephrotic syndrome type 3 (1); nephrotic syndrome type 4 (1); nephrotic syndrome type 6 (1); nephrotic syndrome type 11 (1); nephrotic syndrome type 10 (1); nephrotic syndrome type 12 (1); nephrotic syndrome type 7 (1); nephrotic syndrome type 8 (1); nephrotic syndrome type 1 (1); nephrotic syndrome type 9 (2); nephrotic syndrome type 17 (1); nephrotic syndrome type 18 (1); nephrotic syndrome type 19 (2); nephrotic syndrome type 23 (1); nephrotic syndrome type 21 (1); nephrotic syndrome type 22 (1)
Evidence codes: IEA electronic annotation

Associated genes (2):
- kat2a (K(lysine) acetyltransferase 2A): implicated via orthology, IEA based on Gcn5 (Dme)
- kat2b (K(lysine) acetyltransferase 2B): implicated via orthology, IEA based on Gcn5 (Dme)

Further genes annotated to more specific terms (32):
anxa5, arhgdia, avil, coq8a, coq8b, daam2, dgke, emp2, kank2, kirrel1, lama5, LOC101735026, LOC116411671, magi2, nos1ap, nphs1, nphs2, nr3c1, nup107, nup133, nup205, nup85, nup93, pla2g7, plce1,
ptpro, sgpl1, tbc1d8, tbc1d9, tbc1d9b, trpc6, wt1
